Pathway: fatty acid elongation pathway
Species: Rattus norvegicus
Database: Rat Genome Database Pathway Ontology annotations
Description: The C16 palmitate product of the fatty acid biosynthetic pathway can be esterifed to triacylglycerol or converted to longer chain saturated and unsaturated fatty acid molecules by elongases and desaturases, depending on the needs of the cell. The elongation pathway takes place in the endoplasmic reticulum or in the mitochondrion. Longer chain fatty acids are present in certain specialized tissues; for instance, myelin contains large amounts of C22 and C24 molecules.
Identifier: PW:0001136
Parent terms: is a fatty acid biosynthetic pathway
Evidence codes: IEA electronic annotation; ISO sequence orthology

Genes annotated directly (3):
- Hadh (hydroxyacyl-CoA dehydrogenase): IEA from KEGG
- Hsd17b10 (hydroxysteroid (17-beta) dehydrogenase 10): ISO from SMPDB
- Ppt2 (palmitoyl-protein thioesterase 2): IEA from KEGG

Genes annotated directly: IEA from KEGG; ISO from SMPDB (6):
- Acaa2 (acetyl-CoA acyltransferase 2)
- Echs1 (enoyl-CoA hydratase, short chain 1)
- Hadha (hydroxyacyl-CoA dehydrogenase trifunctional multienzyme complex subunit alpha)
- Hadhb (hydroxyacyl-CoA dehydrogenase trifunctional multienzyme complex subunit beta)
- Mecr (mitochondrial trans-2-enoyl-CoA reductase)
- Ppt1 (palmitoyl-protein thioesterase 1)
